MDM2 (Homo sapiens): relations recorded in curated interaction databases

MDM2 interacts with AATF (BioGRID) [PMID 17468107, 25210797]; ABL1 (BioGRID/HPRD) [PMID 12110584, 16702947, 25624478]; ABL2 (BioGRID) [PMID 25624478]; ACACA (BioGRID) [PMID 24798327]; ACE2 (BioGRID) [PMID 32755395]; ACTB (BioGRID) [PMID 24798327]; ADRB2 (BioGRID/HPRD) [PMID 11588219, 18544533]; AGGF1 (BioGRID) [PMID 33069768]; AGPS (BioGRID) [PMID 24147044]; AKAP5 (BioGRID) [PMID 31182485]; AKT1 (BIND/IntAct/DIP/BioGRID/HPRD) [PMID 11715018, 11923280, 11960368, 12145204, 15527798, 18332867 and 6 more]; ALB (BioGRID) [PMID 24278348]; ALDH16A1 (BioGRID) [PMID 24147044]; ANAPC2 (BioGRID) [PMID 24804778]; ANG (BioGRID) [PMID 22266868]; ANKRD17 (BioGRID) [PMID 21988832]; APEX1 (BioGRID) [PMID 19219073, 28986522]; APOB (BioGRID) [PMID 35524581]; APP (IntAct/BioGRID) [PMID 20195357]; AR (IntAct/DIP/BioGRID/HPRD) [PMID 12145204, 15640443, 17974989, 18332867, 21157430, 23132866 and 11 more]; ARHGAP45 (BioGRID) [PMID 24147044]; ARHGEF6 (IntAct) [PMID 20195357]; ARIH2 (IntAct/BioGRID) [PMID 22819825, 22940738]; ARRB1 (IntAct/DIP/BioGRID) [PMID 11588219, 12538596, 15878855, 18544533, 19879840, 21081496 and 3 more]; ARRB2 (IntAct/BioGRID/HPRD) [PMID 11588219, 12488444, 12538596, 15878855, 17984062, 18544533 and 8 more].
MDM2 interacts with ATF1 (BioGRID) [PMID 31632968]; ATF2 (BIND) [PMID 15546613]; ATF3 (BioGRID) [PMID 15933712, 20592017, 29225035, 31796886, 34114479, 35372071]; ATF4 (IntAct/BioGRID) [PMID 21988832, 27264869]; ATM (BioGRID/HPRD) [PMID 11331603, 22976441, 27462439, 30252118]; ATP2A2 (BioGRID) [PMID 24583282]; ATRX (BioGRID) [PMID 28875283]; AURKA (BioGRID) [PMID 24240108]; AURKB (BioGRID) [PMID 35213076]; BABAM2 (BioGRID) [PMID 34975328]; BAG6 (BioGRID) [PMID 29295817, 31647545]; BAIAP2 (IntAct) [PMID 20195357]; BAIAP2L1 (BioGRID) [PMID 21887275]; BANP (BioGRID) [PMID 19303885, 25086032]; BCAR1 (BioGRID) [PMID 23652204]; BCL6 (BIND) [PMID 15531890]; BHLHE40 (IntAct) [PMID 17347673]; BMAL2 (IntAct/BioGRID) [PMID 28514442]; BRD1 (BioGRID) [PMID 31753913]; BRINP1 (BioGRID) [PMID 24583282]; BTK (BioGRID) [PMID 29290977]; BTRC (IntAct/BioGRID) [PMID 20708156]; BUB1B (BioGRID) [PMID 22566641]; CACNA1C (BioGRID) [PMID 31012223]; CANX (BioGRID) [PMID 24583282].
MDM2 interacts with CASP2 (IntAct/BioGRID) [PMID 21726810]; CASP3 (IntAct/BioGRID/HPRD) [PMID 9278461, 9840926, 21726810, 24842904, 25241761]; CBL (BioGRID) [PMID 33767425]; CCAR1 (BioGRID) [PMID 18382127]; CCAR2 (BioGRID) [PMID 24147044]; CCDC3 (BioGRID) [PMID 36396725]; CCND1 (BioGRID) [PMID 27129163]; CCNG1 (BioGRID/HPRD) [PMID 12556559]; CD276 (BioGRID) [PMID 32874188]; CDC25C (BioGRID) [PMID 28806397]; CDC34 (BioGRID) [PMID 30017913]; CDH1 (BioGRID) [PMID 16980628, 25086032, 31337857, 32805084]; CDK5RAP3 (BioGRID) [PMID 16173922, 28027003]; CDK9 (BioGRID) [PMID 19617712]; CDKN1A (BIND/IntAct/BioGRID/HPRD) [PMID 14633995, 14761977, 15546622, 17139261, 17373842, 20086099 and 2 more]; CDKN2A (BIND/IntAct/DIP/BioGRID/HPRD) [PMID 9529248, 9529249, 9653180, 9724636, 10801444, 10822382 and 32 more]; CDKN2AIP (BioGRID) [PMID 17460193, 18292944]; CDKN2B (IntAct) [PMID 17373842]; CENPX (BioGRID) [PMID 17347673]; CHEK2 (IntAct/BioGRID/HPRD) [PMID 15862297, 16943424, 19176998]; CHRM3 (IntAct) [PMID 20195357]; CLPB (IntAct/BioGRID) [PMID 28514442, 33961781]; CLSTN1 (IntAct/BioGRID) [PMID 20195357]; CLU (IntAct/BioGRID) [PMID 20195357]; CMSS1 (IntAct/BioGRID) [PMID 26186194, 28514442].
MDM2 interacts with COP1 (BioGRID) [PMID 20333547]; COPS5 (BioGRID/HPRD) [PMID 17879958]; CREBBP (BIND/BioGRID/HPRD) [PMID 9809062, 15013777, 15616580, 21149449, 22349818]; CRTC2 (BioGRID) [PMID 27362806]; CRTC3 (BioGRID) [PMID 27362806]; CSNK1A1 (IntAct/BioGRID) [PMID 19759023, 20708156, 22916255, 32901886]; CSNK1D (IntAct/BioGRID) [PMID 16870621, 20708156, 22976441]; CSNK1E (IntAct) [PMID 20708156]; CSNK2A1 (BioGRID) [PMID 10561590, 11284721, 16335531]; CSNK2A2 (BioGRID) [PMID 10561590]; CSNK2B (BioGRID) [PMID 10561590]; CTBP1 (BioGRID) [PMID 12867035]; CTBP2 (BioGRID/HPRD) [PMID 12867035, 21057548]; CUL1 (IntAct/BioGRID) [PMID 20708156, 24804778]; CUL4A (BioGRID) [PMID 16861890, 22032989]; CUL4B (BioGRID) [PMID 22032989, 28225217, 34153655]; CWC25 (IntAct/BioGRID) [PMID 20195357]; DAAM2 (IntAct) [PMID 20195357]; DAPK1 (BioGRID) [PMID 15001356]; DAPK3 (BioGRID) [PMID 15001356, 23146908]; DAXX (IntAct/DIP/BioGRID/HPRD) [PMID 15364927, 16845383, 18566590, 18583933, 20195357, 21134643 and 3 more]; DCAF8 (BioGRID) [PMID 24798327]; DCD (IntAct/BioGRID) [PMID 17373842]; DDB1 (BioGRID) [PMID 22032989, 24798327]; DDX17 (BioGRID) [PMID 17226766].
MDM2 interacts with DDX24 (BioGRID) [PMID 24980433]; DDX42 (BioGRID) [PMID 24124579]; DDX5 (BioGRID) [PMID 24147044]; DET1 (BioGRID) [PMID 17452440]; DHCR24 (BIND) [PMID 15577914]; DHFR (BioGRID/HPRD) [PMID 18451149]; DHRS2 (BioGRID) [PMID 20547751]; DHX9 (BioGRID) [PMID 24147044, 24798327, 30518908]; DIRAS3 (BioGRID) [PMID 26186194]; DLAT (BioGRID) [PMID 24147044]; DLG4 (IntAct/BioGRID) [PMID 23260144]; DNAJB1 (BioGRID) [PMID 24361594]; DNAJB4 (BioGRID) [PMID 21988832]; DPP4 (BioGRID) [PMID 34179958]; DRD2 (BioGRID) [PMID 32828283]; DRD3 (BioGRID) [PMID 32828283]; DROSHA (BioGRID) [PMID 33801773]; DTL (BioGRID) [PMID 16861890]; DUSP26 (BioGRID) [PMID 34179958]; DUXAP10 (BioGRID) [PMID 33961781]; DYRK1A (BioGRID) [PMID 30910997]; DYRK2 (BioGRID) [PMID 19965871]; E2F1 (BIND/BioGRID/HPRD) [PMID 11799066, 11799067, 16170383, 16374512, 18754770, 32453417]; E2F4 (BIND) [PMID 11799066, 11799067, 15525513, 15782160]; EDC4 (BioGRID) [PMID 24147044].
MDM2 interacts with EED (BioGRID) [PMID 26748827]; EEF1A1 (IntAct/BioGRID) [PMID 17373842, 23260144, 35585048]; EEF1G (IntAct) [PMID 20195357]; EEF2 (BioGRID) [PMID 24798327]; EFTUD2 (BioGRID) [PMID 24798327]; EGLN3 (BioGRID) [PMID 31092600]; EGR1 (BioGRID) [PMID 15225550, 34615546]; EHBP1 (BioGRID) [PMID 33961781]; EHMT1 (BioGRID) [PMID 20588255]; EID1 (BioGRID/HPRD) [PMID 11073989, 24167073]; EIF2AK1 (BioGRID) [PMID 24147044]; EIF3B (BioGRID) [PMID 24798327]; EIF4G2 (BioGRID) [PMID 35960313]; ELF4 (BioGRID) [PMID 25081543]; ELP3 (BIND) [PMID 15616580]; EP300 (DIP/BioGRID/HPRD) [PMID 9809062, 11070080, 15013777, 15154850, 20234175, 28196907]; EPS15 (IntAct) [PMID 20195357]; ERBB3 (BioGRID) [PMID 21930127]; ERBB4 (BioGRID) [PMID 20858735]; ERCC6 (BioGRID) [PMID 22032989]; ERCC8 (BioGRID) [PMID 22032989]; ERICH3 (IntAct) [PMID 20195357]; ESR1 (BIND/IntAct/BioGRID/HPRD) [PMID 10766163, 11178989, 12897156, 17545634, 31012223]; ESR2 (BioGRID) [PMID 22349818]; ESYT1 (BioGRID) [PMID 24147044].
MDM2 interacts with EXOSC6 (BioGRID) [PMID 24798327]; EZH2 (BioGRID) [PMID 26748827, 32427989]; EZR (IntAct/BioGRID) [PMID 20195357]; F3 (BioGRID) [PMID 27599717]; FAM171A1 (IntAct) [PMID 20195357]; FBXO22 (BioGRID) [PMID 31138683]; FBXO31 (BioGRID) [PMID 26124108]; FBXW11 (IntAct/BioGRID) [PMID 20708156]; FBXW7 (IntAct) [PMID 20708156]; FEZ1 (IntAct) [PMID 20195357]; FGF11 (BioGRID) [PMID 28027390, 33961781]; FHIT (BioGRID) [PMID 15313915]; FHL2 (BioGRID) [PMID 26973248]; FKBP1A (BioGRID) [PMID 27617579]; FKBP3 (IntAct/BioGRID) [PMID 19166840]; FOS (BioGRID) [PMID 31182485]; FOXO1 (BioGRID) [PMID 19321440, 27412556]; FOXO3 (BIND/BioGRID) [PMID 15084260, 18204439, 19321440, 27886165, 29676828]; FOXO4 (BioGRID) [PMID 18665269, 20874444, 21525355]; FOXP3 (BioGRID) [PMID 32636834]; FSBP (BioGRID) [PMID 25384516]; FUBP1 (BioGRID) [PMID 24798327]; FUS (BioGRID) [PMID 31632968]; G3BP2 (BioGRID) [PMID 17297477]; GABRA2 (IntAct) [PMID 20195357].
MDM2 interacts with GADD45A (BioGRID) [PMID 23563151]; GAPDH (BioGRID) [PMID 17373842]; GAPDHS (IntAct) [PMID 17373842]; GATA3 (BioGRID) [PMID 15975924]; GCAT (IntAct/BioGRID) [PMID 21988832]; GLIS2 (BioGRID) [PMID 28205554]; GNAS (BioGRID) [PMID 18948082]; GNB1 (BioGRID) [PMID 36503900]; GNL2 (IntAct) [PMID 21132010]; GNL3 (IntAct/BioGRID) [PMID 18426907, 19033382, 21132010, 24769896]; GNL3L (IntAct/BioGRID) [PMID 21132010]; GORAB (IntAct/BioGRID) [PMID 20598683]; GRK2 (IntAct/BioGRID/HPRD) [PMID 17006543, 21081496, 26228571, 30703414]; GSK3B (BioGRID) [PMID 16055726]; GSN (BioGRID) [PMID 17373842]; GSTP1 (IntAct) [PMID 20195357]; GTF2E2 (BioGRID/HPRD) [PMID 9271120]; GTF2I (BioGRID) [PMID 24147044, 24798327, 26656605]; GYS2 (BioGRID) [PMID 30584071]; H1-7 (BioGRID) [PMID 33961781]; H2AB1 (BioGRID) [PMID 33961781]; H2AZ1 (BioGRID) [PMID 33961781]; H2BC11 (IntAct/BioGRID) [PMID 28514442, 33961781]; H2BC21 (BioGRID) [PMID 15546622]; H2BC26 (BioGRID) [PMID 33961781].
MDM2 interacts with H2BW1 (BioGRID) [PMID 33961781]; H3-3A (BIND) [PMID 15616580]; H3-3B (BIND) [PMID 15616580]; H3-4 (BIND/BioGRID) [PMID 15546622, 16025112, 20588255]; H4C1 (BIND) [PMID 15546622, 15616580]; H4C11 (BIND) [PMID 15546622, 15616580]; H4C12 (BIND) [PMID 15546622, 15616580]; H4C13 (BIND) [PMID 15546622, 15616580]; H4C14 (BIND) [PMID 15546622, 15616580]; H4C15 (BIND) [PMID 15546622, 15616580]; H4C16 (BIND) [PMID 15546622, 15616580]; H4C2 (BIND) [PMID 15546622, 15616580]; H4C3 (BIND) [PMID 15546622, 15616580]; H4C4 (BIND) [PMID 15546622, 15616580]; H4C5 (BIND) [PMID 15546622, 15616580]; H4C6 (BIND) [PMID 15546622, 15616580]; H4C8 (BIND) [PMID 15546622, 15616580]; H4C9 (BIND) [PMID 15546622, 15616580]; HCK (BioGRID) [PMID 25624478]; HDAC1 (BioGRID/HPRD) [PMID 12426395, 15640443, 30818224, 33985974]; HDAC2 (BioGRID) [PMID 30818224]; HDAC3 (BioGRID) [PMID 31358320]; HERC2 (BioGRID) [PMID 31665549]; HERC5 (BioGRID) [PMID 35671810]; HEXIM1 (BioGRID) [PMID 19617712].
MDM2 interacts with HEY1 (BioGRID) [PMID 27129302]; HIF1A (BioGRID/HPRD) [PMID 10640274, 12606552, 15385570, 15880652, 17234751, 19696166 and 2 more]; HIPK1 (IntAct) [PMID 22173032]; HIPK2 (IntAct/BioGRID/HPRD) [PMID 16212962, 17349959, 23826318]; HLA-DMB (IntAct/BioGRID) [PMID 21988832]; HMGA2 (BioGRID) [PMID 30175854]; HMGN1 (BioGRID) [PMID 24124579, 33961781]; HNF4A (BIND/BioGRID) [PMID 14988562, 22197810]; HNRNPA1 (BioGRID) [PMID 26757361, 28035066]; HNRNPD (BioGRID) [PMID 24798327]; HNRNPK (IntAct/BioGRID) [PMID 19249676, 22825850, 23092970]; HNRNPM (BioGRID) [PMID 24147044]; HNRNPU (BioGRID) [PMID 24147044, 24798327]; HRAS (IntAct) [PMID 22173032]; HRNR (BioGRID) [PMID 24147044]; HSP90AA1 (BioGRID) [PMID 15001356, 15001357, 20540933, 24147044]; HSP90AB1 (BioGRID) [PMID 24147044]; HSP90B1 (IntAct/BioGRID) [PMID 20195357, 25637791]; HSPA4 (BioGRID) [PMID 20540933, 32874188]; HSPA8 (IntAct/BioGRID) [PMID 20195357, 20540933, 24147044]; HUS1B (BioGRID) [PMID 33961781]; HUWE1 (BioGRID) [PMID 23652204, 30818224]; IARS1 (BioGRID) [PMID 24147044]; IER2 (BioGRID) [PMID 26186194]; IER3 (BioGRID) [PMID 26973248].
MDM2 interacts with IFI16 (BioGRID) [PMID 24147044]; IGF1R (IntAct/BioGRID/HPRD) [PMID 12821780, 18632619, 19165858, 20195357, 25241761, 28092675 and 1 more]; IGF2BP3 (BioGRID) [PMID 24147044]; ILF3 (BioGRID) [PMID 24147044]; IPO7 (BioGRID) [PMID 24798327]; IQCF2 (BioGRID) [PMID 33961781]; IREB2 (BioGRID) [PMID 31907996]; IRF1 (BioGRID) [PMID 23134341, 24583282, 24721577, 27795392]; IRF2 (BioGRID) [PMID 19032150, 24583282]; ITCH (BioGRID) [PMID 21093410, 26025930]; IYD (BioGRID) [PMID 24798327]; JAK1 (BioGRID) [PMID 24413661, 27362806]; JMY (IntAct/HPRD) [PMID 17170761]; JUN (BIND/IntAct/BioGRID) [PMID 15546613, 20195357]; JUND (IntAct/BioGRID) [PMID 20195357]; KARS1 (BioGRID) [PMID 24147044]; KAT2B (BioGRID/HPRD) [PMID 12068014, 14769800, 21060154, 28286521, 32404984]; KAT5 (BioGRID/HPRD) [PMID 11927554, 18264029, 18499675, 19150978]; KIAA1671 (IntAct/BioGRID) [PMID 35044719]; KIF5A (IntAct) [PMID 20195357]; KL (BioGRID) [PMID 35468874]; KMT2A (BIND) [PMID 15960974]; KPNA1 (BioGRID) [PMID 28196907]; KPNA6 (BioGRID) [PMID 28196907]; KRT10 (BioGRID) [PMID 31626786].
MDM2 interacts with KRT14 (IntAct/BioGRID) [PMID 17373842]; KRT2 (BioGRID) [PMID 24798327]; KRT83 (BioGRID) [PMID 22991965]; LAMP2 (BioGRID) [PMID 20540933]; LATS1 (BioGRID) [PMID 22195963]; LATS2 (BioGRID) [PMID 17015431]; LMO7 (BioGRID) [PMID 21988832]; LNX1 (BioGRID) [PMID 31533005]; LZTS2 (BioGRID) [PMID 29295817]; MACROH2A1 (BIND) [PMID 16023600]; MAGEA2 (BioGRID) [PMID 26001071]; MAGEA2B (BioGRID) [PMID 26001071]; MAGEC2 (BioGRID) [PMID 35927984]; MAGED2 (BioGRID) [PMID 29295817]; MAK16 (IntAct/BioGRID) [PMID 28514442, 33961781]; MAP1LC3A (BioGRID) [PMID 24124579]; MAP2 (IntAct/BioGRID) [PMID 20195357, 24124579]; MAP4K4 (IntAct) [PMID 20195357]; MAPKAPK2 (BIND/BioGRID) [PMID 15688025, 34272277]; MARCHF7 (BioGRID) [PMID 29295817]; MARS1 (IntAct) [PMID 20195357]; MDC1 (BioGRID) [PMID 14578343, 18471438]; MDM4 (BIND/IntAct/DIP/BioGRID/HPRD) [PMID 10218570, 10608892, 10629057, 10827196, 11606419, 12370303 and 72 more]; MEA1 (IntAct) [PMID 20195357]; MED1 (IntAct/BioGRID/HPRD) [PMID 15848166].
MDM2 interacts with MKRN3 (IntAct/BioGRID) [PMID 22493164]; MRE11 (BioGRID) [PMID 15734743]; MRPS33 (IntAct) [PMID 20195357]; MS4A1 (BioGRID) [PMID 24583282]; MSI2 (BioGRID) [PMID 28223335]; MTA1 (BioGRID) [PMID 19837670]; MTBP (BioGRID/HPRD) [PMID 10906133, 15632057, 18451149]; MTDH (BioGRID) [PMID 30560724]; MYC (BIND/BioGRID) [PMID 12857727, 28205554]; MYD88 (IntAct/BioGRID) [PMID 21988832]; MYDGF (BioGRID) [PMID 24583282]; MYL6B (BioGRID) [PMID 29439719]; NACA (BioGRID) [PMID 21988832]; NAP1L1 (IntAct) [PMID 20195357]; NAT10 (BioGRID) [PMID 26882543]; NBN (BioGRID) [PMID 15734743, 18541670]; NCL (IntAct/BioGRID) [PMID 16751805, 20195357, 22103682, 24147044, 30948704]; NCOR1 (BIND) [PMID 15531890]; NCOR2 (BIND) [PMID 15531890]; NDNF (BioGRID) [PMID 33961781]; NDUFA12 (IntAct) [PMID 20195357]; NDUFS1 (BioGRID) [PMID 30879903]; NEDD4 (BioGRID) [PMID 15001356, 24413081]; NEFM (IntAct) [PMID 20195357]; NEK9 (BioGRID) [PMID 24147044].
MDM2 interacts with NGFR (BioGRID) [PMID 27282385]; NLK (BioGRID) [PMID 24926618]; NME2 (BioGRID) [PMID 21504894]; NOC2L (BioGRID) [PMID 24413661]; NOLC1 (BioGRID) [PMID 24124579]; NOP53 (BioGRID) [PMID 21988832, 33961781]; NOTCH1 (BioGRID) [PMID 22128911, 23252402]; NOTCH4 (BioGRID) [PMID 21402876]; NOXA1 (HPRD) [PMID 18382127]; NPIPB3 (BioGRID) [PMID 24124579]; NPM1 (IntAct/BioGRID/HPRD) [PMID 15144954, 22510990, 23039052, 26776160, 31406141, 33495326]; NR0B2 (IntAct/BioGRID) [PMID 22197810, 22575647, 33889569]; NR1I2 (BioGRID) [PMID 35372071]; NR3C1 (BioGRID/HPRD) [PMID 11562347]; NR4A1 (HPRD) [PMID 17139261]; NSD2 (IntAct) [PMID 20195357]; NUCKS1 (IntAct/BioGRID) [PMID 20195357, 24124579]; NUDT9 (IntAct) [PMID 20195357]; NUMB (IntAct/DIP/BioGRID/HPRD) [PMID 12646252, 16678796, 18172499, 22337874, 23252402, 27106262 and 5 more]; OGA (IntAct) [PMID 20195357]; OGDH (BioGRID) [PMID 24147044]; OGDHL (BioGRID) [PMID 24147044]; OTUB1 (IntAct) [PMID 22124327]; OVOL2 (BioGRID) [PMID 33961781, 35896951]; PA2G4 (BioGRID) [PMID 21098709, 21930127].
MDM2 interacts with PAK1IP1 (BioGRID) [PMID 21097889]; PAK4 (BioGRID) [PMID 28542136]; PAK6 (BioGRID) [PMID 23132866, 29295817]; PAQR3 (BioGRID) [PMID 35710596]; PARP1 (BioGRID) [PMID 35649362]; PBX1 (BioGRID) [PMID 23044487]; PBXIP1 (BioGRID) [PMID 24488098]; PCNA (BioGRID) [PMID 16861890, 20733054]; PDCD5 (BioGRID) [PMID 22914926]; PDE4D (BioGRID) [PMID 19372219]; PDGFB (IntAct/BioGRID) [PMID 28514442, 33961781]; PDIA3 (BioGRID) [PMID 24583282]; PDLIM7 (BioGRID) [PMID 21060154]; PDS5A (BioGRID) [PMID 24124579]; PER2 (BioGRID) [PMID 25103245, 30425162, 34257372]; PFDN6 (IntAct) [PMID 20195357]; PGAM1 (BioGRID) [PMID 24567357]; PGAM2 (BioGRID) [PMID 24567357]; PHB2 (BioGRID) [PMID 34185411]; PHF7 (IntAct/BioGRID) [PMID 22493164]; PHLDB3 (BioGRID) [PMID 28008906]; PIAS1 (BioGRID/HPRD) [PMID 12393906, 31752909]; PIAS4 (BioGRID) [PMID 33961781]; PIM1 (IntAct/BioGRID) [PMID 18467333, 19166854]; PIM2 (IntAct) [PMID 19166854].
MDM2 interacts with PIM3 (IntAct) [PMID 19166854]; PITX1 (BIND) [PMID 15960973]; PJA1 (HPRD) [PMID 10722742]; PKM (IntAct/BioGRID) [PMID 20195357, 27264869]; PLCE1 (BioGRID) [PMID 32066565]; PLK1 (IntAct/BioGRID) [PMID 19833129]; PML (BIND/IntAct/BioGRID/HPRD) [PMID 12759344, 12915590, 14507915, 15195100, 19150978, 20972456 and 3 more]; POLE (HPRD) [PMID 10982879]; POLH (BioGRID) [PMID 22056306]; POT1 (IntAct/BioGRID) [PMID 21988832]; PPAN (IntAct/BioGRID) [PMID 28514442]; PPARD (IntAct/BioGRID) [PMID 26186194, 28514442, 33961781]; PPARG (BioGRID) [PMID 26718225, 33617858]; PPIB (BioGRID) [PMID 24583282, 29876924]; PPM1D (IntAct/BioGRID/HPRD) [PMID 17936559]; PPP1CA (BioGRID) [PMID 17318220, 26636645]; PPP1R10 (BioGRID) [PMID 17318220]; PPP1R15A (BioGRID) [PMID 37228401]; PPP2R5C (IntAct/BioGRID) [PMID 21460856]; PRDM2 (BioGRID) [PMID 24124579]; PRKCB (BioGRID) [PMID 31634457, 36503900]; PRKN (BioGRID) [PMID 32193420]; PRPF6 (IntAct) [PMID 20195357]; PRRC2C (IntAct) [PMID 20195357]; PSMA3 (IntAct/BioGRID) [PMID 20308078, 22659184].
MDM2 interacts with PSMA6 (IntAct) [PMID 22659184]; PSMA7 (BioGRID) [PMID 16337594, 20479273]; PSMA8 (BioGRID) [PMID 22659184]; PSMB6 (IntAct/BioGRID) [PMID 22659184]; PSMC1 (BioGRID) [PMID 20479273]; PSMC3 (BioGRID) [PMID 20479273, 22659184]; PSMC5 (BioGRID) [PMID 20479273]; PSMC6 (BioGRID) [PMID 20479273]; PSMD1 (BioGRID) [PMID 20479273]; PSMD10 (BIND/BioGRID/HPRD) [PMID 16023600, 17904523, 18332869, 18451149]; PSMD2 (BioGRID) [PMID 18086887, 20479273]; PSMD4 (BioGRID) [PMID 19240029, 20479273, 22350919, 22659184, 24121268]; PSME3 (IntAct/BioGRID/HPRD) [PMID 18309296, 21084564]; PTBP1 (BioGRID) [PMID 24798327]; PTK2 (BioGRID) [PMID 18206965]; PTP4A3 (BioGRID) [PMID 33961781]; PTPA (BioGRID) [PMID 22525275]; PTPRD (IntAct) [PMID 20195357]; PYHIN1 (BioGRID) [PMID 16479015, 26186194]; RAB15 (BioGRID) [PMID 33961781]; RAB8A (BioGRID) [PMID 24583282]; RABL6 (BioGRID) [PMID 23572512]; RAD23A (BioGRID) [PMID 15064742]; RAD50 (BioGRID) [PMID 15734743]; RAD54B (BioGRID) [PMID 25384516].
MDM2 interacts with RANBP1 (BioGRID) [PMID 12393906]; RANBP2 (BioGRID/HPRD) [PMID 12393906, 29295817]; RARA (BioGRID) [PMID 15144954, 22510990, 23039052, 26776160, 31406141, 33495326]; RARS1 (BioGRID) [PMID 24147044]; RASGRF1 (IntAct) [PMID 20195357]; RASSF1 (IntAct/BioGRID/HPRD) [PMID 18566590, 23038753]; RASSF3 (BioGRID) [PMID 22593196]; RASSF5 (IntAct/BioGRID) [PMID 22173032]; RASSF6 (BioGRID) [PMID 24003224, 29931788]; RB1 (BIND/IntAct/DIP/BioGRID/HPRD) [PMID 7791904, 9003773, 10078201, 11433299, 15044952, 15485814 and 9 more]; RBBP6 (IntAct/DIP/BioGRID) [PMID 17470788, 24124579, 29369481]; RBBP8 (BioGRID) [PMID 24147044]; RBL1 (BIND) [PMID 15577944]; RBL2 (BIND) [PMID 15525513, 15577944]; RBM10 (BioGRID) [PMID 31591476]; RBM38 (BioGRID) [PMID 22710720]; RCHY1 (BioGRID) [PMID 19483087, 20333547, 33961781]; RCN2 (IntAct) [PMID 20195357]; RECQL (BioGRID) [PMID 24147044]; RELA (IntAct/BioGRID) [PMID 21988832, 23839035]; RESF1 (BioGRID) [PMID 24124579]; REST (BioGRID) [PMID 27004407, 34853296]; REXO4 (BioGRID) [PMID 33961781]; RFFL (BioGRID/HPRD) [PMID 18382127]; RFPL2 (BioGRID) [PMID 26186194].
MDM2 interacts with RFWD3 (IntAct/DIP/BioGRID) [PMID 20173098]; RHOA (BioGRID) [PMID 22907703]; RIDA (BioGRID) [PMID 21988832]; RIGI (BioGRID) [PMID 32513696]; RLIM (BioGRID) [PMID 26926424]; RNF10 (IntAct/BioGRID) [PMID 22493164]; RNF115 (IntAct/BioGRID) [PMID 35044719]; RNF126 (IntAct/BioGRID) [PMID 22493164]; RNF2 (BioGRID) [PMID 23318437]; RNF8 (IntAct/BioGRID) [PMID 22493164]; RPL10 (BioGRID) [PMID 33961781]; RPL10A (IntAct/BioGRID) [PMID 26186194, 28514442, 33961781]; RPL11 (BIND/IntAct/BioGRID/HPRD) [PMID 12842086, 14612427, 15308643, 15314173, 15314174, 16803902 and 37 more]; RPL15 (IntAct/BioGRID) [PMID 24124579, 28514442, 33961781]; RPL18 (BioGRID) [PMID 33961781]; RPL22 (BioGRID) [PMID 29207594]; RPL22L1 (BioGRID) [PMID 26186194]; RPL23 (IntAct/BioGRID/HPRD) [PMID 15308643, 15314173, 17110929, 17116689, 17310983, 20547751 and 1 more]; RPL23A (BioGRID) [PMID 26203195]; RPL23AP32 (BioGRID) [PMID 33961781]; RPL26 (BioGRID) [PMID 18951086, 20542919, 21988832, 23169665]; RPL27A (IntAct) [PMID 20195357]; RPL31 (BioGRID) [PMID 33961781]; RPL36A (BioGRID) [PMID 24124579]; RPL36AL (BioGRID) [PMID 33961781].
MDM2 interacts with RPL37 (BioGRID) [PMID 23874713]; RPL37A (IntAct/BioGRID) [PMID 28514442]; RPL4 (BioGRID) [PMID 26908445, 34117220]; RPL5 (IntAct/BioGRID/HPRD) [PMID 7935455, 8827714, 14612427, 15308643, 15314173, 15314174 and 20 more]; RPL6 (BioGRID) [PMID 24174547]; RPS11 (IntAct/BioGRID) [PMID 28514442, 33961781]; RPS14 (BioGRID) [PMID 22391559, 22525275, 23246961, 27336364, 29057323]; RPS15 (BioGRID) [PMID 23874713]; RPS2 (BioGRID) [PMID 31928715, 32370049]; RPS20 (IntAct/BioGRID) [PMID 17373842, 19656744, 23874713]; RPS23 (BioGRID) [PMID 24583282]; RPS25 (BioGRID) [PMID 22777350]; RPS26 (BioGRID) [PMID 23728348]; RPS27 (IntAct/BioGRID) [PMID 21170087]; RPS27A (DIP/BioGRID/HPRD) [PMID 17290220, 18632619, 19805293, 21561866, 21988832, 22056774 and 2 more]; RPS27L (IntAct/BioGRID) [PMID 21170087]; RPS3 (IntAct/BioGRID) [PMID 19656744]; RPS5 (BioGRID) [PMID 30244831]; RPS6 (BioGRID) [PMID 23169665, 30252118]; RPS6KA1 (BioGRID) [PMID 36612117]; RPS6KA3 (BioGRID) [PMID 36612117]; RPS6KB1 (BioGRID) [PMID 20657550]; RPS7 (IntAct/BioGRID) [PMID 17310983, 19683495, 21561866, 21988832, 23169665, 23563151 and 2 more]; RRM1 (BioGRID) [PMID 26228206]; RRM2B (IntAct/DIP/BioGRID) [PMID 19015526].
MDM2 interacts with RRP1 (BioGRID) [PMID 24124579]; RSL1D1 (BioGRID) [PMID 27811966, 34362424]; RUNX3 (BioGRID) [PMID 19808967]; RUVBL2 (BioGRID) [PMID 24583282]; RYBP (IntAct/BioGRID) [PMID 19098711]; RYR2 (IntAct/BioGRID) [PMID 20195357]; S100A1 (IntAct/BioGRID) [PMID 20591429, 32497081]; S100A2 (IntAct/BioGRID) [PMID 20591429]; S100A4 (IntAct/BioGRID) [PMID 20591429]; S100A6 (IntAct/BioGRID) [PMID 20591429]; S100B (IntAct/BioGRID) [PMID 17010455, 20591429]; SAP30 (BioGRID) [PMID 33961781]; SCN3B (BioGRID) [PMID 31626714]; SDHC (BioGRID) [PMID 21988832]; SEC63 (IntAct) [PMID 20195357]; SEMA4B (HPRD) [PMID 18382127]; SENP3 (BioGRID) [PMID 21316347, 33961781]; SESN2 (BioGRID) [PMID 21988832]; SET (IntAct/BioGRID) [PMID 20195357]; SETD7 (BioGRID) [PMID 26317544]; SETDB1 (BioGRID) [PMID 21988832]; SF3B1 (BioGRID) [PMID 24147044]; SF3B3 (BioGRID) [PMID 24798327]; SFN (IntAct/BioGRID) [PMID 17546054, 19166854]; SFPQ (BioGRID) [PMID 24147044].
MDM2 interacts with SHANK1 (BioGRID) [PMID 35468874]; SHARPIN (BioGRID) [PMID 28063307]; SHPK (BioGRID) [PMID 21988832]; SIRT1 (BioGRID) [PMID 28196907]; SIRT2 (BioGRID) [PMID 28196907]; SIRT3 (BioGRID) [PMID 28196907]; SIRT6 (IntAct/BioGRID) [PMID 25074979, 28196907, 28514442]; SIRT7 (BioGRID) [PMID 28196907]; SIVA1 (BioGRID) [PMID 19590512, 22343716]; SLC14A2 (BioGRID) [PMID 31509007]; SMARCA2 (BioGRID) [PMID 25384516]; SMARCA4 (BIND/BioGRID) [PMID 15616580, 24583282]; SMARCA5 (BIND) [PMID 15616580]; SMARCE1 (BioGRID) [PMID 24583282]; SMC3 (IntAct) [PMID 20195357]; SMG7 (BioGRID) [PMID 27462439]; SMURF1 (BioGRID) [PMID 20484049, 35672379]; SNAI1 (IntAct/BioGRID) [PMID 20385133, 22128911, 34040386]; SNAI2 (BioGRID) [PMID 23438693, 26992741, 32633026]; SND1 (BioGRID) [PMID 24798327]; SORBS2 (BioGRID) [PMID 21988832]; SOX4 (BioGRID) [PMID 19234109]; SP1 (BIND/BioGRID) [PMID 15550242, 22378045]; SRC (BioGRID) [PMID 25624478]; SREBF1 (BioGRID) [PMID 32332706].
MDM2 interacts with SREK1 (IntAct/BioGRID) [PMID 20195357]; SRP14 (BioGRID) [PMID 33961781]; SRP19 (IntAct) [PMID 20195357]; SRSF11 (BioGRID) [PMID 24583282]; SSRP1 (BIND) [PMID 15616580]; SSX6P (BioGRID) [PMID 33961781]; STAT3 (BioGRID) [PMID 33660414]; STAT5A (BIND/BioGRID) [PMID 15735688, 33767425]; STK11 (BioGRID) [PMID 28205554, 35513074]; STX1A (IntAct) [PMID 20195357]; SUMO1 (BioGRID/HPRD) [PMID 11384992, 12297306]; SURF2 (IntAct/BioGRID) [PMID 26186194, 28514442, 33961781]; SUV39H1 (BioGRID) [PMID 20588255, 26971997, 33691908]; SUZ12 (BioGRID) [PMID 26748827, 29295817]; TAB1 (BioGRID) [PMID 23934659]; TAF1 (BioGRID/HPRD) [PMID 9388200, 17237821]; TBCA (IntAct) [PMID 20195357]; TBP (IntAct/BioGRID/HPRD) [PMID 9271120, 9388200]; TBRG1 (BioGRID) [PMID 17110379]; TCAP (IntAct/BioGRID/HPRD) [PMID 16678796, 23414517]; TERT (BioGRID) [PMID 20453884, 26370108, 36528911]; TFIP11 (BioGRID) [PMID 26460617]; TFRC (BioGRID) [PMID 24798327]; TIMM50 (BioGRID) [PMID 33961781]; TMEM87A (IntAct) [PMID 20195357].
MDM2 interacts with TOP1 (BioGRID) [PMID 24147044, 24583282]; TP53 (BIND/IntAct/DIP/BioGRID/HPRD) [PMID 1614537, 7686617, 7689721, 7926727, 7935455, 8058315 and 512 more]; TP53I3 (BioGRID) [PMID 28605833]; TP53RK (BioGRID) [PMID 24124579]; TP63 (BioGRID) [PMID 11714701, 20571051, 21088494, 25417702]; TP73 (IntAct/DIP/BioGRID/HPRD) [PMID 10207051, 10321734, 10435614, 10469568, 18499675, 19218448 and 7 more]; TPR (BioGRID) [PMID 24583282]; TPT1 (BioGRID) [PMID 22912717]; TRAF5 (IntAct/BioGRID) [PMID 22493164]; TRIM13 (BioGRID) [PMID 21333377]; TRIM23 (IntAct/BioGRID) [PMID 22493164]; TRIM25 (BioGRID) [PMID 29117863]; TRIM27 (BioGRID) [PMID 20972456]; TRIM28 (BioGRID) [PMID 16107876, 17056014, 20858735, 32068487]; TRIM32 (BioGRID) [PMID 29295817]; TRIM4 (IntAct/BioGRID) [PMID 22493164]; TRIM46 (BioGRID) [PMID 29295817]; TRIM47 (BioGRID) [PMID 29295817]; TRIM59 (BioGRID) [PMID 30585270]; TRIM67 (BioGRID) [PMID 31239268]; TRIM9 (IntAct/BioGRID) [PMID 22493164]; TRMT6 (BioGRID) [PMID 33961781]; TSC22D3 (BioGRID) [PMID 25168242]; TSG101 (BioGRID/HPRD) [PMID 11172000, 17060450]; TSNAX (IntAct) [PMID 20195357].
MDM2 interacts with TSPYL6 (IntAct/BioGRID) [PMID 28514442, 33961781]; TSSK6 (BioGRID) [PMID 33961781]; TTF1 (BioGRID) [PMID 22383580]; TUBA1C (IntAct/BioGRID) [PMID 17373842]; TUBB (IntAct/BioGRID) [PMID 17373842, 20195357]; TUBB1 (IntAct) [PMID 17373842]; TUBB2A (BioGRID) [PMID 17373842]; TYMSOS (BioGRID) [PMID 33961781]; U2AF2 (BioGRID) [PMID 24798327]; UBA52 (DIP/BioGRID/HPRD) [PMID 17290220, 18632619, 19805293, 22056774, 30690837]; UBB (IntAct/DIP/BioGRID/HPRD) [PMID 17290220, 17936559, 18632619, 19805293, 22056774, 30690837]; UBC (IntAct/DIP/BioGRID/HPRD) [PMID 16023600, 17170710, 17290220, 18566590, 18632619, 19098711 and 6 more]; UBE2A (DIP/BioGRID/HPRD) [PMID 12640129, 22083959]; UBE2B (BioGRID) [PMID 22083959]; UBE2D1 (BioGRID) [PMID 9450543, 12646252, 12690203, 14671306, 15001357, 15013777 and 34 more]; UBE2D2 (IntAct/BioGRID) [PMID 10562557, 10722742, 11713287, 11724934, 14517261, 14769800 and 37 more]; UBE2D3 (BioGRID) [PMID 11486026, 15280377, 15546622, 19656744, 19683495, 20453884 and 17 more]; UBE2D4 (BioGRID) [PMID 30017913]; UBE2E1 (BioGRID) [PMID 30017913]; UBE2E2 (BioGRID) [PMID 21965653, 24980433, 30017913]; UBE2E3 (BioGRID) [PMID 21965653, 24980433, 30017913]; UBE2G2 (IntAct/BioGRID) [PMID 19690564]; UBE2H (BioGRID) [PMID 35524581]; UBE2I (BioGRID) [PMID 11384992]; UBE2J2 (BioGRID) [PMID 30017913].
MDM2 interacts with UBE2K (BioGRID) [PMID 15280377, 21965653, 23933584, 30017913]; UBE2L3 (BioGRID) [PMID 16714300, 24980433, 30017913]; UBE2M (BioGRID) [PMID 15242646, 25624478]; UBE2N (BioGRID) [PMID 21965653]; UBE2O (BioGRID) [PMID 30017913]; UBE2Q1 (BioGRID) [PMID 30017913]; UBE2Q2 (BioGRID) [PMID 30017913]; UBE2R2 (BioGRID) [PMID 30017913]; UBE2S (BioGRID) [PMID 30017913]; UBE2U (IntAct/BioGRID) [PMID 19690564]; UBE2Z (IntAct/BioGRID) [PMID 19690564]; UBE3A (BioGRID) [PMID 11486026]; UBE4A (BioGRID) [PMID 35136024]; UBE4B (BioGRID) [PMID 21317885, 24587254]; UBQLN4 (HPRD) [PMID 17290220]; UBTF (BioGRID) [PMID 24124579, 24583282]; UCHL1 (BioGRID) [PMID 20395212]; UIMC1 (BioGRID) [PMID 19433585]; UNC119 (BioGRID) [PMID 29931788]; USO1 (BioGRID) [PMID 24798327]; USP10 (BioGRID) [PMID 20096447]; USP12 (BioGRID) [PMID 29755129]; USP14 (BioGRID) [PMID 33061808]; USP15 (BioGRID) [PMID 27893708]; USP2 (IntAct/BioGRID/HPRD) [PMID 17290220, 35253629].
MDM2 interacts with USP26 (BioGRID) [PMID 27810359]; USP42 (BioGRID) [PMID 22085928]; USP48 (BioGRID) [PMID 28233861, 33903120]; USP51 (BioGRID) [PMID 33961781]; USP7 (BIND/IntAct/DIP/BioGRID/HPRD) [PMID 15916963, 16402859, 16474402, 16845383, 16943424, 17380154 and 17 more]; VCP (BioGRID) [PMID 23383273, 24147044, 34099490]; VCPIP1 (BioGRID) [PMID 29295817]; VDR (BioGRID) [PMID 25969952]; VEGFA (BioGRID) [PMID 28274247]; VHL (BioGRID) [PMID 32985545]; WDR45 (IntAct) [PMID 20195357]; WRN (BioGRID) [PMID 30532073]; WT1 (IntAct/BioGRID) [PMID 21988832]; WWOX (BioGRID) [PMID 16219768, 25447306]; XAGE1A (IntAct/BioGRID) [PMID 28514442]; XAGE1B (IntAct/BioGRID) [PMID 28514442]; XBP1 (BioGRID) [PMID 29057323]; XIAP (IntAct/BioGRID) [PMID 19411066, 23749209, 25888903]; XPC (BioGRID) [PMID 24258024]; XPO1 (BioGRID) [PMID 24798327]; XRCC6 (BioGRID) [PMID 18784078, 19247369, 24147044]; YAF2 (IntAct/BioGRID) [PMID 28514442, 33961781]; YBX1 (BioGRID) [PMID 35387975]; YTHDC1 (BioGRID) [PMID 34048709]; YWHAQ (BioGRID) [PMID 16943424, 20086099].
MDM2 interacts with YWHAZ (BioGRID) [PMID 29069755]; YY1 (BIND/IntAct/BioGRID) [PMID 15210108, 22659184]; YY1AP1 (BioGRID) [PMID 21988832]; ZBTB1 (IntAct) [PMID 20195357]; ZIM2 (BioGRID) [PMID 33961781]; ZNF133 (IntAct/BioGRID) [PMID 20195357]; ZNF200 (BioGRID) [PMID 33961781]; ZNF274 (IntAct/BioGRID) [PMID 28514442]; ZNF318 (BioGRID) [PMID 24147044]; ZNF326 (IntAct) [PMID 20195357]; ZNF398 (BioGRID) [PMID 31521611]; ZNF420 (BioGRID) [PMID 25691462]; ZNF550 (IntAct/BioGRID) [PMID 28514442, 33961781]; ZNF562 (BioGRID) [PMID 33961781]; ZNF668 (BioGRID) [PMID 21852383]; ZNF707 (BioGRID) [PMID 33961781]; ZNF764 (IntAct/BioGRID) [PMID 28514442, 33961781]; ZNF766 (IntAct) [PMID 20195357]; ZNF777 (BioGRID) [PMID 33961781]; ZNF784 (BioGRID) [PMID 33961781]; ZNHIT6 (IntAct) [PMID 20195357]; ZWINT (BioGRID) [PMID 34900978].
MDM2 is in a complex with DAXX (CORUM) [PMID 16845383]; EP300 (CORUM) [PMID 11070080]; ESR1 (CORUM) [PMID 10766163, 26909605]; MDM4 (IntAct) [PMID 14681455, 14707283, 30689920]; NUMB (CORUM) [PMID 18172499]; TFIP11 (CORUM) [PMID 26460617]; TP53 (IntAct/CORUM) [PMID 10766163, 11070080, 14681455, 14707283, 15210108, 18172499 and 3 more]; USP7 (CORUM) [PMID 16845383, 26460617]; YY1 (CORUM) [PMID 15210108].